# WAY-349320

Organism: Homo sapiens
Source: Probes & Drugs

Targets (5):
- LEF: biochemical pActivity 5.7
- LMNA (lamin A/C): biochemical pActivity 4.45
- TSHR (thyroid stimulating hormone receptor): biochemical pActivity 4.6
- AMPC: biochemical pActivity 5.65
- NPSR1 (neuropeptide S receptor 1): biochemical pActivity 5.0
